Organism: Homo sapiens
Source: Enrichr library Reactome 2022
Set type: genes taking part in a curated pathway
Resource: https://reactome.org/download-data

Genes (17):
LTB, TANK, TRAF3, TNFRSF13C, TNFRSF12A, MAP3K14, TNFSF14, TNFRSF11A, BIRC2, BIRC3, TNFSF13B, LTA, CD40, CD40LG, TNFSF12, TNFSF11, LTBR

Set: TNF Receptor Superfamily (TNFSF) Members Mediating Non-Canonical NF-kB Pathway R-HSA-5676594
